Organism: Homo sapiens
Source: Enrichr library Rummagene transcription factors
Set type: gene sets mined from supplementary tables of open-access papers
Resource: https://rummagene.com/

Genes (223):
TEF ALDOC SDCBP IFI27L2 SPINT1 TGM2 CSPG4 ANLN IFIT1 RNF146 USP19 PCBP4 PAIP1 UHRF1 DHCR7 TVP23C TWF1 NIPSNAP3B RBM39 SET AXL PUS1 EIF3CL NIPSNAP3A IFIT1B
DESI2 KRT19 SNX14 WTAP TNFRSF10C TVP23B ZNF644 VAMP3 RNF14 SUMF1 DCXR TEAD2 HMGA1 EIF3C MYO1B TPGS2 TNFRSF10B ARTN MMP2 TUBA1A GLB1 DDX60 ENC1 ANO1 MORF4L1
CALD1 THBD INHBA SPG21 SRI PUF60 SETSIP CALML3 DSG4 NAPB RIOK3 CDV3 SIK1 MSN MX2 REL AURKA GALC LDAF1 SMG7 PLEC APTX SMARCA1 IGFBP6 ARMC10
IFIT3 FAAP20 IL20RA LAMTOR1 AKIP1 DKK1 YAP1 SCG5 PTPA ERAP1 SULF2 KANSL3 ZFYVE27 HSP90AB3P CCDC51 GLUD1 TNFRSF10A MTHFD1L BCL2L11 CIART KIFC3 NR1D2 RBM10 TSEN15 TNFRSF10D
PAFAH1B3 TTC1 SEC31A TSPYL1 CRIP1 PML DCBLD1 PINLYP CCND1 RUSC1 SLC22A23 ICOSLG SLC52A1 TVP23C-CDRT4 ETV4 CYP4F3 DBP XAF1 UBL7 ATL3 INTS6 OSBPL9 NTAQ1 CUX1 NFATC4
CD46 DSG2 NSRP1 RCAN1 GLUD2 ATG9A SLC52A2 IFITM3 ADRM1 MBOAT7 FAM219A TRAK1 NUP62 TRIM32 MX1 ARL6IP6 IFITM1 SDC1 SLC37A4 FKBP2 GNAL TNIP2 TMEM126B TNFSF10 NOL8
ERF MICAL2 ZNF185 CYBRD1 CLOCK RANBP3 CDIPT CMPK2 CCM2 MID1IP1 GSTO2 MAX FGFRL1 THBS1 IFNK COL12A1 IFI27 OAS2 ADAM19 FYCO1 RPAIN CDC25B CTNND1 ANXA11 PIK3IP1
GLIPR2 BST2 FN1 TIMP3 ELF4 CYP24A1 AMZ2 AQP3 NFIX PPP4R3B RMDN3 KLHL7 TARS1 IFI27L1 IFI44L POLR1D L1CAM PTHLH BHLHE41 PPP1R12A TGFBI PAQR6 SEMA3C RBFOX2 ISG15
LEPROT STOML1 NDRG2 CASP8 KRT15 FXYD3 ZBTB14 UGDH ZNF513 HSP90AB1 BAG5 MORF4L2 SERPINE1 KRT8 TSPYL6 ZNF3 PCLAF CRABP2 PER3 IDH3B PARD3 EHD1 JOSD2

Gene set: PMC5892724-fj.201700693R.st1.xlsx-si-CLOCK Vs Scrambled ZT44-Unnamed 1 CLOCK
Study: PMC5892724
